Organism: Homo sapiens
Source: CellMarker 2.0
Tissue: Blood
Condition: normal

Marker genes (64):
- BSG (basigin (Ok blood group)): reported as EMMPRIN; experiment (PMID 25824988)
- CCR2 (C-C motif chemokine receptor 2): experiment (PMID 34128959)
- CD14 (CD14 molecule): company (PMID ); experiment (PMID 21149806, 21406422, 29105205, 30580568, 30953609, 31130961, 31191831, 31291030, 31439679, 31471299, 31681279, 32272247); review (PMID 31048353, 34521820, 34785648)
- CD163 (CD163 molecule): experiment (PMID 21726210, 33452871, 34128959); review (PMID 35048186)
- CD1C (CD1c molecule): experiment (PMID 34531370)
- CD244 (CD244 molecule): experiment (PMID 21406422)
- CD33 (CD33 molecule): experiment (PMID 33352111, 33959124)
- CD38 (CD38 molecule): experiment (PMID 32810438)
- CD4 (CD4 molecule): experiment (PMID 32272247, 34128959)
- CD63 (CD63 molecule): experiment (PMID 33352111)
- CD68 (CD68 molecule): experiment (PMID 32783921, 34521850)
- CD8A (CD8 subunit alpha): reported as CD8; experiment (PMID 32272247)
- CR3: experiment (PMID 2141477)
- CSF1R (colony stimulating factor 1 receptor): experiment (PMID 30890159)
- CSF3R (colony stimulating factor 3 receptor): experiment (PMID 35443043)
- CTSG (cathepsin G): experiment (PMID 30890159)
- CTSW (cathepsin W): experiment (PMID 35443043)
- CXCL10 (C-X-C motif chemokine ligand 10): reported as IP-10; experiment (PMID 34335578)
- CXCR3 (C-X-C motif chemokine receptor 3): experiment (PMID 32810438)
- FAS (Fas cell surface death receptor): reported as CD95; experiment (PMID 32810438)
- FCGR1A (Fc gamma receptor Ia): reported as CD64; experiment (PMID 31681279)
- FCGR3A (Fc gamma receptor IIIa): reported as CD16; experiment (PMID 30580568, 32286626, 32709840, 32723919, 33155517, 33159858, 34128959, 34183838, 34521850, 34531370, 35027754, 35064122); review (PMID 34521820, 34785648)
- FCN1 (ficolin 1): experiment (PMID 33674591, 35443043)
- GATA2 (GATA binding protein 2): experiment (PMID 33352111)
- GNLY (granulysin): experiment (PMID 35443043)
- GZMH (granzyme H): experiment (PMID 34691592)
- HDC (histidine decarboxylase): experiment (PMID 33352111)
- HLA-DOA1: experiment (PMID 32554932)
- HLA-DR: experiment (PMID 2141477, 34128959, 34335578)
- HLADR: experiment (PMID 31681279, 35013369)
- ICAM4 (intercellular adhesion molecule 4 (Landsteiner-Wiener blood group)): reported as CD242; experiment (PMID 21406422)
- IFI44 (interferon induced protein 44): experiment (PMID 35349874)
- IFI44L (interferon induced protein 44 like): experiment (PMID 35349874)
- IFITM1 (interferon induced transmembrane protein 1): experiment (PMID 35443043)
- IL10 (interleukin 10): reported as IL-10; experiment (PMID 34335578)
- IL18 (interleukin 18): review (PMID 34603283)
- IL1B (interleukin 1 beta): experiment (PMID 35064122, 35130954)
- IL32 (interleukin 32): experiment (PMID 35443043)
- IL6 (interleukin 6): reported as IL-6; experiment (PMID 34335578)
- IRF8 (interferon regulatory factor 8): experiment (PMID 30890159)
- ISG15 (ISG15 ubiquitin like modifier): experiment (PMID 35349874)
- ITGAM (integrin subunit alpha M): experiment (PMID 34111449)
- ITGB3 (integrin subunit beta 3): reported as CD61; experiment (PMID 31338093)
- LYZ (lysozyme): experiment (PMID 31604482, 32286626, 33674591, 34488842, 34531370, 35443043); review (PMID 34785648)
- MPEG1 (macrophage expressed 1): experiment (PMID 33352111)
- MPO (myeloperoxidase): experiment (PMID 34128959)
- MS4A7 (membrane spanning 4-domains A7): experiment (PMID 32723919); review (PMID 34785648)
- MT-CO2 (mitochondrially encoded cytochrome c oxidase II): experiment (PMID 21406422)
- MT-CO3 (mitochondrially encoded cytochrome c oxidase III): experiment (PMID 32554932)
- Myeloperoxidase: experiment (PMID 21406422)
- NECTIN2 (nectin cell adhesion molecule 2): reported as CD112; experiment (PMID 34128959)
- OSM (oncostatin M): review (PMID 34603283)
- PLAC8 (placenta associated 8): experiment (PMID 34128959)
- PLAUR (plasminogen activator, urokinase receptor): reported as CD87; review (PMID 34777349)
- PRF1 (perforin 1): experiment (PMID 35443043)
- S100A12 (S100 calcium binding protein A12): review (PMID 34603283)
- SELPLG (selectin P ligand): reported as CD162; experiment (PMID 21406422)
- SIGLEC1 (sialic acid binding Ig like lectin 1): reported as CD169; review (PMID 35359967)
- STAB1 (stabilin 1): experiment (PMID 35443043)
- TGF-α: review (PMID 34603283)
- TLR-2: experiment (PMID 34335578)
- TNF (tumor necrosis factor): experiment (PMID 35064122)
- TNF-α: experiment (PMID 34335578)
- VCAN (versican): experiment (PMID 33674591)

Cell type: Monocyte, Blood
Cell Ontology: CL:0000576
Papers: Different cell surface and phagocytic properties in mononuclear phagocytes from blood and alveoli. A comparative study of blood monocytes and alveolar macrophages from human nonsmokers using flow cytofluorometry. APMIS : acta pathologica, microbiologica, et immunologica Scandinavica 1990 (PMID 2141477) | Efficacy and safety of mitoxantrone in patients with highly relapsing neuromyelitis optica. Archives of neurology 2010 (PMID 21149806) | The ARIC carotid MRI study of blood cellular markers: an inverse association of monocyte myeloperoxidase content with peripheral arterial disease. Angiology 2011 (PMID 21406422) | Azithromycin distinctively modulates classical activation of human monocytes in vitro. British journal of pharmacology 2011 (PMID 21726210) | Regulation of EMMPRIN (CD147) on monocyte subsets in patients with symptomatic coronary artery disease. Thrombosis research 2015 (PMID 25824988) | Enhanced antigen presenting and T cell functions during late-phase allergic responses in the lung. Clinical and experimental allergy : journal of the British Society for Allergy and Clinical Immunology 2017 (PMID 29105205) | Human Monocyte Heterogeneity as Revealed by High-Dimensional Mass Cytometry. Arteriosclerosis, thrombosis, and vascular biology 2019 (PMID 30580568) | PAGA: graph abstraction reconciles clustering with trajectory inference through a topology preserving map of single cell. Genome biology 2019 (PMID 30890159)
